microRNA set: CUUCUUC
Species: Mus musculus
Database: miEAA, miRBase Seed family mature

microRNAs (2):
- mmu-miR-1903
- mmu-miR-12183-5p
